GPRIN1 (Homo sapiens): relations recorded in curated interaction databases

GPRIN1 interacts with ACTB (BioGRID) [PMID 34079125]; ARF6 (BioGRID) [PMID 34079125, 35844135]; ARL13B (BioGRID) [PMID 35844135]; ARL14 (BioGRID) [PMID 35844135]; ARL15 (BioGRID) [PMID 35844135]; ARL4C (BioGRID) [PMID 35844135]; AXL (IntAct/BioGRID) [PMID 35384245]; C11orf52 (BioGRID) [PMID 34079125]; CAV1 (BioGRID) [PMID 34079125]; CCDC6 (BioGRID) [PMID 32062451]; CDC42 (BioGRID) [PMID 31871319]; CDH1 (BioGRID) [PMID 25468996]; CERS2 (BioGRID) [PMID 33961781]; CFTR (IntAct) [PMID 36012204]; CTDSPL (IntAct/BioGRID) [PMID 27880917]; CXADR (BioGRID) [PMID 34079125]; CYP2S1 (IntAct/BioGRID) [PMID 28514442, 33961781]; DCAF15 (BioGRID) [PMID 31452512]; DDX39A (BioGRID) [PMID 32393512]; DNAJC5 (BioGRID) [PMID 33957083]; EGFR (IntAct/BioGRID) [PMID 35384245]; EPHB2 (IntAct/BioGRID) [PMID 35384245]; EZR (IntAct/BioGRID) [PMID 29568061, 34079125]; FGFR1 (IntAct/BioGRID) [PMID 35384245]; FGFR3 (IntAct/BioGRID) [PMID 35384245].
GPRIN1 interacts with FGFR4 (IntAct/BioGRID) [PMID 35384245]; FLOT1 (BioGRID) [PMID 34079125]; FOLR1 (IntAct) [PMID 24350810]; GJA1 (BioGRID) [PMID 34079125]; GJB7 (IntAct/BioGRID) [PMID 28514442, 33961781]; HNRNPD (IntAct/BioGRID) [PMID 26496610]; HSPA1A (BioGRID) [PMID 32687490]; HSPA1B (BioGRID) [PMID 32687490]; HSPA7 (BioGRID) [PMID 32687490]; KCNE3 (BioGRID) [PMID 33961781]; KCNK3 (IntAct) [PMID 36012204]; KRAS (BioGRID) [PMID 34079125]; LAMP1 (IntAct/BioGRID) [PMID 29568061]; LAMTOR1 (BioGRID) [PMID 34079125]; LCK (BioGRID) [PMID 34079125]; LYN (BioGRID) [PMID 34079125]; MAGEA8 (BioGRID) [PMID 33961781]; MAPT (IntAct) [PMID 35063084]; MARCKS (BioGRID) [PMID 34079125]; NAA40 (BioGRID) [PMID 33916271]; NTRK1 (BioGRID) [PMID 25921289]; OCLN (BioGRID) [PMID 34079125]; PCM1 (BioGRID) [PMID 32062451]; PTPRA (BioGRID) [PMID 32062451]; PTPRG (IntAct/BioGRID) [PMID 27880917].
GPRIN1 interacts with RAB11A (BioGRID) [PMID 37232246]; RAB25 (BioGRID) [PMID 37232246]; RAB35 (BioGRID) [PMID 34079125]; RAB7A (BioGRID) [PMID 34432599]; RAC1 (BioGRID) [PMID 31871319]; RAC2 (BioGRID) [PMID 31871319]; RAC3 (BioGRID) [PMID 31871319]; RELL2 (IntAct/BioGRID) [PMID 28514442, 33961781]; RET (BioGRID) [PMID 32062451]; RHBDF2 (BioGRID) [PMID 31177093]; RHOA (BioGRID) [PMID 31871319]; RHOB (BioGRID) [PMID 31871319, 34079125]; RHOD (BioGRID) [PMID 31871319]; RHOF (BioGRID) [PMID 31871319]; RHOG (BioGRID) [PMID 31871319]; RHOJ (BioGRID) [PMID 31871319]; RHOQ (BioGRID) [PMID 31871319]; RHOU (BioGRID) [PMID 31871319]; RNF123 (BioGRID) [PMID 29676528]; S1PR1 (IntAct/BioGRID) [PMID 28514442, 33961781]; SDF4 (IntAct/BioGRID) [PMID 26186194, 28514442, 33961781]; SEC62 (BioGRID) [PMID 32788342]; SNCA (BioGRID) [PMID 36634849]; STAMBPL1 (IntAct/BioGRID) [PMID 28514442, 33961781]; STX4 (BioGRID) [PMID 34079125].
GPRIN1 interacts with STX6 (BioGRID) [PMID 34079125]; STX7 (BioGRID) [PMID 34079125]; TMEM185A (IntAct/BioGRID) [PMID 26186194, 28514442, 33961781]; TUBB4B (BioGRID) [PMID 33961781]; VIRMA (BioGRID) [PMID 29507755]; VTN (IntAct/BioGRID) [PMID 28514442, 33961781]; YEATS4 (IntAct/BioGRID) [PMID 26496610]; ZFPL1 (BioGRID) [PMID 34079125]; ZNF281 (IntAct/BioGRID) [PMID 26496610].